# ethmoid

Organism: Homo sapiens
Source: Harmonizome dataset GeneRIF Biological Term Annotations
Set type: biological term
Association: gene-biological term associations from literature-supported statements describing functions of genes
Measurement: association by literature curation

Genes (7):
CCND1, CLCN2, CLCN3, CTTN, EGFR, PIK3CA, WNT9A
